Organism: Danio rerio
Source: FishEnrichr library GO Biological Process 2018
Set type: genes annotated to a Gene Ontology biological process

Genes (23):
- jarid2b (jumonji and AT-rich interaction domain containing 2b)
- ctr9 (CTR9 component of Paf1/RNA polymerase II complex)
- prdm10 (PR domain containing 10)
- hoxb1b (homeobox B1b)
- LOC568955
- si:dkey-154p10
- zfp64 (zinc finger protein 64 homolog (mouse))
- znf280d (zinc finger protein 280D)
- znf513a (zinc finger protein 513a)
- zbtb35 (zinc finger and BTB domain containing 35)
- znf507 (zinc finger protein 507)
- pknox1
- dnmt3bb
- zbtb21 (zinc finger and BTB domain containing 21)
- prdm9 (PR domain containing 9)
- pbx4 (pre-B-cell leukemia transcription factor 4)
- znf827 (zinc finger protein 827)
- si:ch211-269m15
- si:dkeyp-84f3
- znf451 (zinc finger protein 451)
- znf142 (zinc finger protein 142)
- ehmt2 (euchromatic histone lysine methyltransferase 2)
- si:ch211-113e8

Gene list: regulation of histone methylation (GO:0031060)
